# HIST1H3H

Organism: Homo sapiens
Source: miEAA, miRTarBase mature

microRNAs (31):
hsa-miR-4766-5p hsa-miR-6756-5p hsa-miR-4495 hsa-miR-1225-5p hsa-miR-378a-3p hsa-miR-6745 hsa-miR-4483 hsa-miR-6793-5p hsa-miR-760 hsa-miR-379-3p hsa-miR-193b-3p hsa-miR-146a-3p hsa-miR-299-3p hsa-miR-503-3p hsa-miR-320a-3p hsa-miR-6822-3p hsa-miR-5693 hsa-miR-1276 hsa-miR-6766-5p hsa-miR-6748-5p hsa-miR-1293 hsa-miR-411-3p hsa-miR-484 hsa-miR-380-3p hsa-miR-34a-3p
hsa-miR-8057 hsa-miR-6759-5p hsa-miR-1229-5p hsa-miR-497-5p hsa-miR-363-5p hsa-miR-34a-5p
